M.vra
Caenorhabditis elegans, Alliance of Genome Resources curated wild-type expression

post-embryonic cell of pedigree M.vra

Identifier: WBbt:0007192
Parent terms: is a post-embryonic cell

Genes expressed here (3):
- fozi-1 (Formin-homology and zinc finger domains protein 1): (Nematoda Life Stage, immunohistochemistry) PMID:17138663
- hlh-8 (Twist-related protein): (Nematoda Life Stage, in situ reporter) PMID:9716413; (Nematoda Life Stage, immunohistochemistry) PMID:9716413
- mls-2 (Homeobox protein mls-2): (Nematoda Life Stage, immunohistochemistry) PMID:16107479
